Organism: Dictyostelium discoideum
Source: Gene Ontology annotations
Aspect: biological process
Evidence codes: ISS sequence or structural similarity

Genes annotated directly (4):
- pex14 (peroxin 14): acts upstream of or within, ISS
- pex5 (peroxin 5): acts upstream of or within, ISS
- pex19 (peroxin 19): acts upstream of or within, ISS
- DDB_G0292402 (hypothetical protein): involved in, ISS

GO term: protein targeting to peroxisome
The process of directing proteins towards the peroxisome, usually using signals contained within the protein.
Identifier: GO:0006625
Synonyms: protein-peroxisome targeting
Parent terms: is a protein targeting; is a establishment of protein localization to peroxisome
